# TAB1

Organism: Homo sapiens
Source: Harmonizome dataset NURSA Protein-Protein Interactions
Set type: interacting protein
Association: protein-protein associations by co-occurrence of proteins in complexes recovered using IP-MS
Measurement: protein complex by immuno-precipitation followed by mass spectrometry

TGF-beta activated kinase 1/MAP3K7 binding protein 1. The protein encoded by this gene was identified as a regulator of the MAP kinase kinase kinase MAP3K7/TAK1, which is known to mediate various intracellular signaling pathways, such as those induced by TGF beta, interleukin 1, and WNT-1. This protein interacts and thus activates TAK1 kinase. It has been shown that the C-terminal portion of this protein is sufficient for binding and activation of TAK1, while a portion of the N-terminus acts as a dominant-negative inhibitor of TGF beta, suggesting that this protein may function as a mediator between TGF beta receptors and TAK1. This protein can also interact with and activate the mitogen-activated protein kinase 14 (MAPK14/p38alpha), and thus represents an alternative activation pathway, in addition to the MAPKK pathways, which contributes to the biological responses of MAPK14 to various stimuli. Alternatively spliced transcript variants encoding distinct isoforms have been reported. [provided by RefSeq, Jul 2008] (NCBI Entrez Gene Database, 10454)

Genes (1):
MAP3K7

Link: http://www.ncbi.nlm.nih.gov/gene/10454
